microRNA set: Porphyrin metabolism
Species: Mus musculus
Database: miEAA, KEGG mature

microRNAs (75):
mmu-miR-3087-3p, mmu-miR-511-3p, mmu-miR-129-2-3p, mmu-miR-203-3p, mmu-miR-362-3p, mmu-miR-683, mmu-miR-291b-3p, mmu-miR-703, mmu-miR-129-5p, mmu-miR-344d-3p, mmu-miR-107-3p, mmu-miR-467f, mmu-miR-378a-3p, mmu-miR-129-1-3p, mmu-miR-344e-3p, mmu-miR-105, mmu-miR-3971, mmu-miR-103-3p, mmu-miR-1894-5p, mmu-miR-669m-3p, mmu-miR-1187, mmu-miR-200a-3p, mmu-miR-495-3p, mmu-miR-883a-5p, mmu-miR-466l-3p,
mmu-miR-3470b, mmu-miR-1906, mmu-miR-1892, mmu-miR-290a-5p, mmu-miR-466e-5p, mmu-miR-186-5p, mmu-miR-297b-3p, mmu-miR-466k, mmu-miR-335-3p, mmu-miR-466a-3p, mmu-miR-410-3p, mmu-miR-1192, mmu-miR-122-5p, mmu-miR-466d-3p, mmu-miR-466a-5p, mmu-miR-342-3p, mmu-miR-5120, mmu-miR-466d-5p, mmu-miR-466e-3p, mmu-miR-3083-5p, mmu-miR-24-3p, mmu-miR-669f-3p, mmu-miR-3085-3p, mmu-miR-590-3p, mmu-miR-30e-5p,
mmu-miR-3099-3p, mmu-miR-466f-3p, mmu-miR-141-3p, mmu-miR-292a-5p, mmu-miR-149-5p, mmu-miR-377-3p, mmu-miR-345-5p, mmu-miR-1949, mmu-miR-764-5p, mmu-miR-1896, mmu-miR-466l-5p, mmu-miR-3113-5p, mmu-miR-466i-5p, mmu-miR-466n-3p, mmu-miR-1198-5p, mmu-miR-3473b, mmu-miR-329-3p, mmu-miR-297a-5p, mmu-miR-3064-5p, mmu-miR-466p-5p, mmu-miR-467g, mmu-miR-297b-5p, mmu-miR-3098-3p, mmu-miR-297c-5p, mmu-miR-466i-3p
